microRNA set: telomerase activity (GO:0003720)
Species: Homo sapiens
Database: miEAA, GO Annotations indirect mature

microRNAs (196):
hsa-miR-7158-3p, hsa-miR-485-5p, hsa-miR-4487, hsa-miR-1827, hsa-miR-93-5p, hsa-miR-422a, hsa-miR-5088-3p, hsa-miR-454-3p, hsa-miR-4758-3p, hsa-miR-935, hsa-miR-3929, hsa-miR-20a-5p, hsa-miR-519d-3p, hsa-miR-124-3p, hsa-miR-1285-3p, hsa-miR-96-5p, hsa-miR-542-3p, hsa-miR-744-3p, hsa-miR-541-3p, hsa-miR-146a-3p, hsa-miR-7851-3p, hsa-miR-17-5p, hsa-miR-3668, hsa-miR-1301-5p, hsa-miR-3689c,
hsa-miR-512-5p, hsa-miR-4423-5p, hsa-miR-4766-5p, hsa-miR-125a-3p, hsa-miR-940, hsa-miR-5692a, hsa-miR-183-5p, hsa-miR-6780a-5p, hsa-miR-6785-5p, hsa-miR-6741-3p, hsa-miR-455-3p, hsa-miR-6821-3p, hsa-miR-5197-5p, hsa-miR-3664-5p, hsa-miR-197-3p, hsa-miR-1910-3p, hsa-miR-4709-5p, hsa-miR-143-5p, hsa-miR-4430, hsa-miR-1266-5p, hsa-miR-1233-3p, hsa-miR-1228-5p, hsa-miR-6746-5p, hsa-miR-6799-5p, hsa-miR-4284,
hsa-miR-3682-3p, hsa-miR-2467-3p, hsa-miR-6512-3p, hsa-miR-4680-5p, hsa-miR-7112-3p, hsa-miR-766-3p, hsa-miR-196a-3p, hsa-miR-7160-5p, hsa-miR-3194-3p, hsa-miR-378a-5p, hsa-miR-6808-5p, hsa-miR-1182, hsa-miR-3161, hsa-miR-1226-3p, hsa-miR-143-3p, hsa-miR-6893-5p, hsa-miR-4722-5p, hsa-miR-632, hsa-miR-4770, hsa-miR-6849-3p, hsa-miR-4295, hsa-miR-122-5p, hsa-miR-558, hsa-miR-6884-5p, hsa-miR-4733-3p,
hsa-miR-6883-5p, hsa-miR-484, hsa-miR-367-5p, hsa-miR-6779-5p, hsa-miR-1307-3p, hsa-miR-532-5p, hsa-miR-3652, hsa-miR-3064-5p, hsa-miR-4252, hsa-miR-4713-5p, hsa-miR-3934-5p, hsa-miR-3187-5p, hsa-miR-186-5p, hsa-miR-301b-3p, hsa-miR-130b-3p, hsa-miR-6501-5p, hsa-miR-4288, hsa-miR-1207-5p, hsa-miR-130a-3p, hsa-miR-129-5p, hsa-miR-4638-5p, hsa-miR-6134, hsa-miR-1231, hsa-miR-665, hsa-miR-3160-3p,
hsa-miR-92a-3p, hsa-miR-593-5p, hsa-miR-504-3p, hsa-miR-4478, hsa-miR-1225-3p, hsa-miR-20b-5p, hsa-miR-3666, hsa-miR-532-3p, hsa-miR-612, hsa-miR-764, hsa-miR-4649-3p, hsa-miR-7162-3p, hsa-miR-3192-5p, hsa-miR-106a-3p, hsa-miR-203b-3p, hsa-miR-181a-5p, hsa-miR-4433a-3p, hsa-miR-7703, hsa-miR-744-5p, hsa-miR-3620-3p, hsa-miR-7854-3p, hsa-miR-6740-3p, hsa-miR-218-5p, hsa-miR-4522, hsa-miR-6888-3p,
hsa-miR-4635, hsa-miR-6760-3p, hsa-miR-6506-3p, hsa-miR-654-5p, hsa-miR-650, hsa-miR-3605-5p, hsa-miR-6776-5p, hsa-miR-3135b, hsa-miR-30b-3p, hsa-miR-6499-3p, hsa-miR-6805-3p, hsa-miR-5698, hsa-miR-4728-5p, hsa-miR-3689a-3p, hsa-miR-6088, hsa-miR-939-3p, hsa-miR-1255b-5p, hsa-miR-6516-5p, hsa-miR-6502-5p, hsa-miR-1247-3p, hsa-miR-6511a-5p, hsa-miR-346, hsa-miR-4712-3p, hsa-let-7e-5p, hsa-miR-6128,
hsa-miR-6776-3p, hsa-miR-490-3p, hsa-miR-6086, hsa-miR-4768-3p, hsa-miR-139-3p, hsa-miR-150-5p, hsa-miR-6720-5p, hsa-miR-15b-5p, hsa-miR-3612, hsa-miR-4683, hsa-miR-4323, hsa-miR-5189-5p, hsa-miR-1273h-5p, hsa-miR-155-5p, hsa-miR-106b-5p, hsa-miR-6888-5p, hsa-miR-1255a, hsa-miR-6510-3p, hsa-miR-16-5p, hsa-miR-3120-5p, hsa-miR-4257, hsa-miR-498-5p, hsa-miR-3689b-3p, hsa-miR-661, hsa-miR-301a-3p,
hsa-miR-6860, hsa-miR-3940-3p, hsa-miR-6790-3p, hsa-miR-193b-3p, hsa-miR-5691, hsa-miR-26b-5p, hsa-miR-138-5p, hsa-miR-23a-3p, hsa-miR-377-5p, hsa-miR-6812-3p, hsa-miR-6742-3p, hsa-miR-7106-5p, hsa-miR-4793-3p, hsa-miR-2116-3p, hsa-miR-1248, hsa-miR-572, hsa-miR-508-5p, hsa-miR-149-3p, hsa-miR-1267, hsa-miR-335-5p, hsa-miR-767-5p
